Organism: Mus musculus
Source: Gene Ontology annotations
Aspect: cellular component
Further genes annotated only to more specific terms: 686
Evidence codes: IBA biological aspect of ancestor; IC inferred by curator; IDA direct assay; IEA electronic annotation; IMP mutant phenotype; ISO sequence orthology; ISS sequence or structural similarity; NAS non-traceable author statement; TAS traceable author statement

Genes annotated directly (191):
- Rsph14: located in, NAS PMID:36417862
- Ift22: located in, IDA PMID:19253336; NAS PMID:26980730; TAS; IEA
- Kif7: located in, IDA PMID:19666503; IEA; ISO
- Pacrg: located in, IDA (part of ependymal cell) PMID:19463890
- Ofd1: located in, IDA PMID:20230748; IEA; ISO
- Nek8: is active in, IBA | located in, IDA PMID:16267153; IEA; ISO
- Cep41: located in, IDA PMID:22246503; IDA PMID:22326026; IEA; ISO
- Evc: located in, IDA PMID:21356043; IEA; ISO
- Intu: is active in, IBA | located in, NAS PMID:27158779
- Ahi1: located in, IDA (part of outer nuclear layer of retina) PMID:20081859; IC PMID:21959375; ISS; ISO | part of, IDA PMID:20081859
- Ldhc: located in, IDA (part of sperm) PMID:16687649
- Ift80: is active in, IBA | located in, IDA PMID:19253336; IDA (part of stromal cell of bone marrow) PMID:23333501; NAS PMID:26980730; TAS; 1 more
- Dynll2: located in, NAS PMID:36417862
- Lca5: located in, IDA (part of eye photoreceptor cell; part of photoreceptor layer) PMID:21606596; ISO; IEA
- Inpp5e (inositol polyphosphate-5-phosphatase E): located in, IDA PMID:28154160
- Elmod3: is active in, IMP PMID:34818063; IBA
- Pde1c: located in, IDA (part of olfactory epithelium) PMID:19305400
- Nme7 (NME/NM23 family member 7): located in, IDA PMID:39824631; IEA; ISO
- Pttg1: is active in, IDA PMID:34463328
- Prlhr (prolactin releasing hormone receptor): is active in, IDA PMID:26053317 | located in, ISO PMID:28154160
- Dnajb13: located in, NAS PMID:36417862; IEA
- Pkhd1: located in, IDA PMID:16956880; IDA PMID:17470460; IDA PMID:18202188; IDA PMID:22021705; 3 more
- Pkm: located in, IDA (part of sperm) PMID:16687649
- Ift54: located in, IDA PMID:19253336; NAS PMID:26980730; TAS; IEA
- Tubg1: located in, IDA PMID:22179047
- Pde4c: located in, IDA PMID:21670265; IEA
- Drd5: located in, IEA; ISO PMID:28154160
- Bbs1: located in, IDA PMID:27979967
- Atp6v1d: colocalizes with, ISS; IEA; ISO | located in, IEA
- Rp1: located in, IDA PMID:11773008; IDA PMID:12651948
- Efhc1: located in, IDA PMID:15670853
- Tub: is active in, IBA | located in, IEA; ISO PMID:28154160
- Kif3b: located in, IDA PMID:19253336; IDA PMID:25243405; IDA PMID:9865700; IEA
- Ift172: located in, IDA PMID:14603322; NAS PMID:26980730; TAS; IEA
- Rilpl2: located in, IDA PMID:23264467; IEA; ISO
- Sufu: located in, IDA PMID:16254602; IDA PMID:19684112; IDA (part of fibroblast) PMID:19684112; IDA PMID:21209331; 2 more | part of, IDA PMID:21209331
- Csnk1a1: located in, TAS
- Rab8a: colocalizes with, ISS; IEA; ISO | located in, IMP PMID:20048263; IDA PMID:24469809; IDA PMID:25860027; IEA; 2 more
- Drc1 (dynein regulatory complex subunit 1): is active in, IMP PMID:34169321
- Usp9x: located in, ISS; ISO
- Rsph1: located in, NAS PMID:36417862
- Cyb5d1: located in, NAS PMID:36417862
- Ccdc66: is active in, IBA | located in, ISS; IEA; ISO
- Unc119b (unc-119 lipid binding chaperone B): is active in, IBA | located in, IEA
- Npr2: is active in, IDA PMID:28054671
- Cfap206: located in, NAS PMID:36417862
- Ift56: located in, IDA PMID:19253336; IDA PMID:22718903; IDA (part of photoreceptor cell) PMID:22718903; IDA PMID:24596149; 3 more
- Sstr3: located in, IDA (part of inner medullary collecting duct) PMID:22718903; IDA (part of hippocampal neuron) PMID:28154160; IEA; ISO PMID:28154160
- Gli1: located in, IDA PMID:16254602; IDA (part of fibroblast) PMID:19684112; IEA
- Ift20: located in, IDA PMID:16775004; IDA PMID:17312020; IDA PMID:19253336; IDA PMID:25243405; 4 more
- Mlf1: located in, IDA PMID:27914912; IEA
- Bbs9: located in, ISO; ISS; IEA
- Kif12: located in, IDA PMID:26295839; IEA
- Gpr88: located in, IEA; ISO PMID:28154160
- Pkd1l1: located in, IMP PMID:21307093; IEA
- Notch2: located in, IDA (part of epidermis) PMID:21703454
- Ttc23: located in, IMP PMID:29459677; IEA
- Txndc15: is active in, IBA | located in, IDA PMID:29459677
- Arl13b: located in, IDA PMID:17488627; IDA (part of neural tube) PMID:20159594; IDA PMID:21209331; IDA (part of spinal cord) PMID:22179047; 10 more
- Cep164: located in, IDA (part of inner medullary collecting duct) PMID:22718903
- Catsperb (cation channel sperm associated auxiliary subunit beta): is active in, IBA | located in, IDA PMID:17478420
- Pcare: located in, ISO; IEA
- Kif27 (kinesin family member 27): located in, IDA PMID:19305393; IEA
- Daw1: located in, ISS
- Dnai7: located in, IDA PMID:30060180; IEA
- Prom1: is active in, IBA | located in, IDA PMID:17109118
- Pkd2: located in, IDA (part of ciliated epithelial cell; part of metanephros) PMID:12514735; IDA PMID:12514735; IDA PMID:12640140; IDA (part of ciliated cell; part of node) PMID:16316413; 8 more
- Tulp3: is active in, IBA | located in, IDA PMID:19286674; IDA PMID:21209331; IEA; ISO; 1 more
- Ttll3 (tubulin tyrosine ligase-like family, member 3): located in, IDA PMID:19524510; IEA
- Gpr19 (G protein-coupled receptor 19): located in, IDA (part of hippocampal neuron) PMID:28154160; IEA; ISO PMID:28154160
- Cav1: located in, IDA (part of sperm) PMID:11784086
- Nmur1: is active in, IDA PMID:26053317
- Pdgfra: located in, IDA PMID:29237719; IEA; ISO
- Rsph9: located in, NAS PMID:36417862
- Dydc1: located in, NAS PMID:36417862
- Ift43: is active in, IBA | located in, IDA PMID:25243405; NAS PMID:27806291; IEA; ISO
- Anks3: is active in, IBA | located in, IDA PMID:26327442; IEA
- Trpv4 (transient receptor potential cation channel, subfamily V, member 4): is active in, IBA | located in, IDA (part of ciliated epithelial cell; part of epithelial layer of oviduct) PMID:15858826; IEA
- Sntn: located in, IDA PMID:29916806; IEA
- Rsph3b: is active in, IBA | located in, NAS PMID:36417862; ISO
- Ropn1l: located in, NAS PMID:36417862; IEA; ISO
- Pkd1: located in, IDA (part of epithelial cell; part of metanephros) PMID:12514735; IDA PMID:12514735; IDA (part of endothelial cell; part of aorta) PMID:18285569; IDA PMID:24939912; 3 more
- Rpgrip1: located in, IDA PMID:12651948; IEA; ISO
- Gpr161: located in, IDA (part of glial cell) PMID:28154160; IDA (part of hippocampal neuron) PMID:28154160
- Dnah11: located in, IDA PMID:31887266
- Gli2: located in, IDA PMID:16254602; IDA PMID:19286674; IDA (part of embryonic stem cell) PMID:19654211; IDA (part of heart) PMID:19654211; 6 more
- Fank1: located in, IDA PMID:27914912; IEA
- Cilk1: is active in, IBA | located in, IDA PMID:25243405; IEA; ISO
- Atp2b2: located in, IDA (part of cochlear outer hair cell; part of cochlea) PMID:10441500
- Ift140: located in, IDA (part of collecting duct) PMID:20368623; IDA PMID:21209331; NAS PMID:27806291; IDA PMID:29487109; 2 more
- Wdpcp: located in, NAS PMID:27158779
- Mchr1: located in, IEA; ISO PMID:28154160
- Best2: located in, IDA PMID:16912113
- Gli3: is active in, IDA PMID:27046536 | located in, IDA (part of fibroblast) PMID:19684112; IDA PMID:21209331; IDA PMID:21289087; IDA (part of skeletal muscle myoblast) PMID:24927541; 4 more
- Odad3: located in, IDA PMID:24067530; IEA
- Gpr83: located in, IEA; ISO PMID:28154160
- Clxn: located in, IDA PMID:31240264; IEA; ISO
- Dync2i1: located in, IDA PMID:22326026; IEA; ISO
- Dld: located in, IDA PMID:15888450
- Htr6: located in, IDA PMID:22179047
- Galr3: located in, IEA; ISO PMID:28154160
- Ttll10: located in, IDA PMID:19524510; IEA
- Spa17: located in, IDA (part of ciliated olfactory receptor neuron; part of olfactory epithelium) PMID:17971504; IDA (part of respiratory tract epithelial cell; part of respiratory tract epithelium) PMID:17971504; IEA; ISO
- Ift27: is active in, IBA | located in, IDA PMID:19253336; NAS PMID:26980730; TAS; IEA; 1 more
- Rp2: is active in, IBA | located in, IEA
- Rpgrip1l: located in, IEA; ISO; ISO PMID:17558409
- Ccdc40: is active in, IBA | located in, IDA PMID:21131974; IEA; ISO
- Whrn (whirlin): is active in, IBA | located in, IDA (part of auditory hair cell; part of inner ear vestibular component) PMID:12833159
- Galr2: located in, IEA; ISO PMID:28154160
- Tubb4a: located in, IDA (part of left lung epithelium) PMID:11724907; IDA (part of tracheal epithelial cell) PMID:14625387; IDA (part of nasal cavity respiratory epithelium) PMID:23284756; IEA; 1 more
- Dnai2: located in, IDA PMID:29916806
- Ttc8: located in, IDA PMID:25243405; IEA; ISO
- Hk1 (hexokinase 1): located in, IDA (part of sperm) PMID:16687649
- Arl6: located in, ISO; IEA
- Pcnt (pericentrin (kendrin)): located in, TAS
- Tbx3: is active in, IDA PMID:27046536
- Drd1: located in, IEA; ISO PMID:28154160
- Cetn2 (centrin 2): located in, IDA (part of outer nuclear layer of retina) PMID:20081859; IEA
- Kif19a: located in, IDA PMID:23168168; IEA
- Grk2 (G protein-coupled receptor kinase 2): located in, TAS
- Npy2r: is active in, IDA PMID:26053317; IBA | located in, IEA; ISO PMID:28154160
- Hoatz: located in, IDA PMID:32248064; IEA
- Rpgr: located in, IDA PMID:11104772; IDA PMID:12651948; IDA PMID:21212183; IEA; 1 more
- Cfap126: located in, IDA PMID:25296022; ISO
- Ift88: located in, IDA (part of endothelial cell; part of aorta) PMID:18285569; IDA PMID:19253336; IDA (part of neural tube) PMID:20159594; IDA PMID:20230748; 13 more | part of, IDA PMID:21209331
- Hyls1: located in, ISS; IEA
- Rilpl1: located in, IDA PMID:23264467; IEA; ISO
- Rsph4a: located in, NAS PMID:36417862
- Ift70a1: located in, IDA PMID:19253336; IEA
- Drc3: is active in, IBA | located in, IEA
- Umod: is active in, IDA PMID:20172860 | located in, ISS; IEA; ISO
- Tmem138: is active in, IBA | located in, ISS; IEA; ISO
- Dnali1: located in, IDA PMID:29916806; IEA; ISO
- Wdr11: located in, IDA PMID:22326026; ISO
- Prom2: is active in, IBA | located in, ISO; ISS PMID:12514187
- Lztfl1: is active in, IBA | located in, IDA PMID:34023333; ISO
- Dnah2: located in, IDA PMID:30060180
- Naxe: located in, IDA (part of sperm) PMID:18202122
- Cbl (Cbl proto-oncogene): located in, IDA PMID:29237719; IEA; ISO
- Kif17 (kinesin family member 17): is active in, IBA | located in, IDA PMID:25243405; IEA
- P2ry1: located in, IEA; ISO PMID:28154160
- Dync2i2: located in, IMP PMID:28379358; IEA; ISO
- Ift81 (intraflagellar transport 81): located in, IDA PMID:19253336; NAS PMID:26980730; TAS; IEA
- Drd2: is active in, IDA PMID:26053317 | located in, IEA; ISO PMID:28154160
- Rsph3a: is active in, IBA | located in, NAS PMID:36417862; ISO
- Ffar4: located in, IDA PMID:31761534; IEA; ISO
- Odf2: located in, IDA (part of sperm) PMID:16687649; IDA PMID:16920728; IEA; ISO
- Togaram1: is active in, IBA | located in, IDA PMID:26378256; IEA; ISO
- Cetn1: located in, TAS; IEA
- Tedc1: located in, IDA PMID:29459677; IEA
- Pgk2 (phosphoglycerate kinase 2): located in, IDA (part of sperm) PMID:16687649
- Npffr1: is active in, IDA PMID:26053317 | located in, IEA; ISO PMID:28154160
- Ttll5: located in, IDA PMID:24791901; IEA
- Ift52 (intraflagellar transport 52): is active in, IBA | located in, IDA PMID:19253336; IDA PMID:24469809; NAS PMID:26980730; TAS; 1 more
- Ift38: is active in, IBA | located in, IDA PMID:19253336; IDA (part of kidney collecting duct epithelial cell) PMID:23351563; NAS PMID:26980730; IEA; 1 more
- Mok: located in, IDA PMID:25243405; IEA
- Kif3a: is active in, IDA PMID:20172860 | located in, IDA (part of kidney cell) PMID:17825299; IDA PMID:21670265; IEA
- Ift25: is active in, IBA | located in, IDA PMID:19253336; NAS PMID:26980730; TAS; IEA
- Ift57 (intraflagellar transport 57): is active in, IBA | located in, IDA PMID:19253336; IDA PMID:21209331; NAS PMID:26980730; TAS; 1 more
- Ptch1: located in, IDA (part of embryonic stem cell) PMID:19654211; IDA (part of fibroblast) PMID:19684112
- Wdr19: is active in, IBA | located in, IDA PMID:22228095; NAS PMID:27806291; IEA
- Ulk4: is active in, IDA PMID:34463328 | located in, IEA
- Ift122: located in, IDA PMID:21209331; NAS PMID:27806291; IEA; ISO
- Adcy5: located in, IDA PMID:21670265; IEA
- Cyrib: located in, IDA PMID:22326026
- Vhl: located in, IDA (part of kidney cell) PMID:17825299; ISO
- Nme5 (NME/NM23 family member 5): is active in, IBA | located in, NAS PMID:36417862; IEA
- Kiss1r: located in, IEA; ISO PMID:28154160
- Gapdhs: located in, IDA PMID:16687649
- Elmod1: is active in, IMP PMID:34818063; IBA
- Ttc21b: located in, NAS PMID:27806291
- Adcy3: located in, IDA PMID:11055432; IDA PMID:22179047; IDA (part of olfactory epithelium) PMID:23077041; IDA PMID:28154160; 1 more
- Stoml3: located in, IDA (part of neuron) PMID:21646512
- Evc2: located in, IDA PMID:21356043; IEA
- Ift46: located in, IDA (part of chondrocyte) PMID:17720815; IDA PMID:19253336; NAS PMID:26980730; TAS; 1 more
- Ift74: is active in, IBA | located in, IDA PMID:19253336; NAS PMID:26980730; TAS; IEA
- Ttll8: located in, IDA PMID:19524510; IEA
- Calcr: located in, IDA (part of sperm) PMID:12704735
- Wdr35: located in, NAS PMID:27806291
- Akap4: located in, IDA (part of spermatid) PMID:21715716
- Odad1: located in, ISS; ISO
- Nphp1: is active in, IDA PMID:20172860 | located in, IEA
- Fuz: located in, NAS PMID:27158779
- Armc9 (armadillo repeat containing 9): located in, IDA PMID:29459677; IEA
- Tedc2: located in, IDA PMID:29459677; IEA
- Ift70b: located in, NAS PMID:26980730; IEA
- Smo: is active in, IMP PMID:27793670; IBA | located in, IDA (part of node) PMID:16136078; IDA (part of ciliated cell; part of node) PMID:16229832; IDA (part of fibroblast) PMID:18488998; IDA (part of embryonic stem cell) PMID:19654211; 11 more | part of, IDA PMID:21209331
- Rab10: located in, IDA PMID:20576682; ISO; IEA
- Cibar1: located in, IDA PMID:29459677; IEA
- Bbs5: located in, IDA PMID:27979967; IEA; ISO
- Cfap20: located in, IDA PMID:22326026; IEA; ISO

Genes annotated directly: located in, IEA (78):
- Abracl (ABRA C-terminal like)
- Ace2 (angiotensin converting enzyme 2)
- Adamts20 (ADAM metallopeptidase with thrombospondin type 1 motif 20)
- Adamts9 (ADAM metallopeptidase with thrombospondin type 1 motif 9)
- Adcy10 (adenylate cyclase 10)
- Adcy6 (adenylate cyclase 6)
- Ajm1 (apical junction component 1)
- Ankmy2 (ankyrin repeat and MYND domain containing 2)
- Anks6 (ankyrin repeat and sterile alpha motif domain containing 6)
- Anxa1 (annexin A1)
- Arrb1 (arrestin, beta 1)
- Aurka (aurora kinase A)
- B9d1 (B9 protein domain 1)
- B9d2 (B9 protein domain 2)
- Bbs10 (Bardet-Biedl syndrome 10)
- Bbs12 (Bardet-Biedl syndrome 12)
- Ccdc172 (coiled-coil domain containing 172)
- Cdk20 (cyclin dependent kinase 20)
- Cep15 (centrosomal protein 15)
- Cep20 (centrosomal protein 20)
- Cep290 (centrosomal protein 290)
- Cep295nl (CEP295 N-terminal like)
- Cetn4 (centrin 4)
- Cfap157 (cilia and flagella associated protein 157)
- Cfap184 (cilia and flagella associated protein 184)
- Cfap210 (cilia and flagella associated protein 210)
- Cfap263 (cilia and flagella associated protein 263)
- Cfap36 (cilia and flagella associated protein 36)
- Cfap410 (cilia and flagella associated protein 410)
- Cfap58 (cilia and flagella associated protein 58)
- Cfap61 (cilia and flagella associated protein 61)
- Cfap69 (cilia and flagella associated protein 69)
- Cfap70 (cilia and flagella associated protein 70)
- Cimip2a (ciliary microtubule inner protein 2A)
- Cimip2b (ciliary microtubule inner protein 2B)
- Cimip2c (ciliary microtubule inner protein 2C)
- Cimip6 (ciliary microtubule inner protein 6)
- Cplane1 (ciliogenesis and planar polarity effector 1)
- D630045J12Rik (RIKEN cDNA D630045J12 gene)
- Dnaaf1 (dynein, axonemal assembly factor 1)
- Dynll1 (dynein light chain LC8-type 1)
- Dynlt2b (dynein light chain Tctex-type 2B)
- Efcab7 (EF-hand calcium binding domain 7)
- Eml5 (echinoderm microtubule associated protein like 5)
- Enkur (enkurin, TRPC channel interacting protein)
- Fam149b (family with sequence similarity 149, member B)
- Fam161a (family with sequence similarity 161, member A)
- Hdac6 (histone deacetylase 6)
- Ift70a2 (intraflagellar transport 70A2)
- Iqce (IQ motif containing E)
- Iqcg (IQ motif containing G)
- Iqub (IQ motif and ubiquitin domain containing)
- Kif19b (kinesin family member 19B)
- Lrrc56 (leucine rich repeat containing 56)
- Magi2 (membrane associated guanylate kinase, WW and PDZ domain containing 2)
- Mks1 (MKS transition zone complex subunit 1)
- Myoc (myocilin)
- Nedd9 (neural precursor cell expressed, developmentally down-regulated gene 9)
- Nek4 (NIMA (never in mitosis gene a)-related expressed kinase 4)
- Odad4 (outer dynein arm complex subunit 4)
- Pdcl (phosducin-like)
- Pgr15l (G protein-coupled receptor 15-like)
- Pjvk (pejvakin)
- Rab37 (RAB37, member RAS oncogene family)
- Rabl2 (RAB, member RAS oncogene family-like 2)
- Scnn1a (sodium channel, nonvoltage-gated 1 alpha)
- Stk36 (serine/threonine kinase 36)
- Tbc1d32 (TBC1 domain family, member 32)
- Tmem107 (transmembrane protein 107)
- Tmem218 (transmembrane protein 218)
- Tmem80 (transmembrane protein 80)
- Ttc21a (tetratricopeptide repeat domain 21A)
- Ttll4 (tubulin tyrosine ligase-like family, member 4)
- Ttll7 (tubulin tyrosine ligase-like family, member 7)
- Tubd1 (tubulin, delta 1)
- Ush1g (USH1 protein network component sans)
- Usp48 (ubiquitin specific peptidase 48)
- Wdr90 (WD repeat domain 90)

Genes annotated directly: located in, ISO (122):
2900026A02Rik, Adcy9, Adh1, Adora1, Adrb2, Agtpbp1, Akt1, Akt3, Ano10, Arhgap1, Atp2b4, Atxn10, Axdnd1, Bmp2, Braf, Cacna1c, Ccdc14, Cdkn1b, Cep131, Cep89, Chrm2, Cimip5, Ckap2l, Ckap5, Clns1a,
Csnk1d, Ctnnb1, Dapk3, Dctn1, Dnaaf2, Dnah7a, Dpysl2, Dzip1l, Egfr, Eml4, Epb41l3, Evi2a, Fan1, Fbf1, Fzd4, Fzd6, Gabarapl1, Gnal, Gprc5c, Grhl3, Grin2b, Haus3, Hsd3b1, Hsd3b2, Hsd3b3,
Hsd3b4, Hsd3b5, Hsd3b6, Igf1r, Il10ra, Katnip, Kmt5b, Lpar3, Map2, Map4, Map4k5, Mapk1, Mapk3, Mapkap1, Marcks, Mcm2, Mical1, Myof, Naa11, Necab1, Nek1, Nek2, Nrcam, Pacsin2, Pcm1,
Pde4d, Pdia6, Phlpp2, Pik3r4, Pmm2, Ppid, Ppp2r3c, Ppp2r3d, Ppp4r4, Pqbp1, Prkaa1, Prkci, Pskh1, Psma6, Psmb7, Psmd10, Psme3, Ptk2, Rab11fip3, Rab11fip5, Rab15, Rab23, Robo1, Rpap2, Rpap3,
Rsl1d1, S100b, Sdccag8, Septin7, Ska1, Smad6, Snap23, Snrnp200, Spag1, Spef2, Sphk1, Sra1, Stag1, Sting1, Stk11, Syne2, Tgfbr1, Tubb2b, Tubgcp5, Txnl4a, Utrn, Vps37c

Genes annotated directly: located in, IEA; ISO (44):
- Ano3 (anoctamin 3)
- Ccdc181 (coiled-coil domain containing 181)
- Ccdc39 (coiled-coil domain containing 39)
- Cep19 (centrosomal protein 19)
- Cfap221 (cilia and flagella associated protein 221)
- Cfap45 (cilia and flagella associated protein 45)
- Cfap53 (cilia and flagella associated protein 53)
- Cfap57 (cilia and flagella associated protein 57)
- Cfap68 (cilia and flagella associated protein 68)
- Cfap77 (cilia and flagella associated protein 77)
- Ckap2 (cytoskeleton associated protein 2)
- Dnaaf11 (dynein axonemal assembly factor 11)
- Dnai1 (dynein axonemal intermediate chain 1)
- Drc4 (dynein regulatory complex subunit 4)
- Dync2li1 (dynein cytoplasmic 2 light intermediate chain 1)
- Ehd3 (EH-domain containing 3)
- Enkd1 (enkurin domain containing 1)
- Guca1b (guanylate cyclase activator 1B)
- Htr7 (5-hydroxytryptamine (serotonin) receptor 7)
- Hydin (HYDIN, axonemal central pair apparatus protein)
- Klhl4 (kelch-like 4)
- Macir (macrophage immunometabolism regulator)
- Mns1 (meiosis-specific nuclear structural protein 1)
- Ocrl (OCRL, inositol polyphosphate-5-phosphatase)
- Rab11a (RAB11A, member RAS oncogene family)
- Rab34 (RAB34, member RAS oncogene family)
- Rsph10b (radial spoke head 10 homolog B (Chlamydomonas))
- Sel1l2 (sel-1 suppressor of lin-12-like 2 (C. elegans))
- Septin2 (septin 2)
- Septin9 (septin 9)
- Spag8 (sperm associated antigen 8)
- Tbc1d30 (TBC1 domain family, member 30)
- Tchp (trichoplein, keratin filament binding)
- Tmem237 (transmembrane protein 237)
- Ttbk2 (tau tubulin kinase 2)
- Ttll6 (tubulin tyrosine ligase-like family, member 6)
- Tuba1a (tubulin, alpha 1A)
- Tuba1b (tubulin, alpha 1B)
- Tuba1c (tubulin, alpha 1C)
- Tuba4a (tubulin, alpha 4A)
- Tubb1 (tubulin, beta 1 class VI)
- Tubb2a (tubulin, beta 2A class IIA)
- Tubb3 (tubulin, beta 3 class III)
- Tubb5 (tubulin, beta 5 class I)

Genes annotated directly: located in, ISS; IEA; ISO (20):
Arl3 Bbs4 Cadps2 Ccdc17 Ccsap Cimip1 Cspp1 Dcdc2a Ehd1 Erich3 Fhdc1 Flcn Gm12695 Micall1 Nek5 Nphp3 Rrp7a Saxo4 Tmem216 Ubxn10

Genes annotated directly: is active in, IBA (8):
Tulp1, Tulp2, Trpv3, Mak, Togaram2, Cfap47, Iqcb1, Ush1c

Genes annotated directly: is active in, IBA | located in, IEA; ISO (4):
- Pdzd7 (PDZ domain containing 7)
- Alpk1 (alpha-kinase 1)
- Invs (inversin)
- Cep104 (centrosomal protein 104)

Complexes and other annotated entities (5):
- CPLANE complex: located in, NAS PMID:27158779
- Intraflagellar transport complex A: located in, NAS PMID:27806291
- Intraflagellar transport complex B: located in, NAS PMID:26980730
- PKD1-PKD2 Polycystin complex: located in, IDA PMID:12514735
- Radial spoke complex, ciliiar variant: located in, NAS PMID:36417862

GO term: cilium
A specialized eukaryotic organelle that consists of a filiform extrusion of the cell surface and of some cytoplasmic parts. Each cilium is largely bounded by an extrusion of the cytoplasmic (plasma) membrane, and contains a regular longitudinal array of microtubules, anchored to a basal body.
Identifier: GO:0005929
Synonyms: eukaryotic flagellum; microtubule-based flagellum
Parent terms: is a membrane-bounded organelle; is a plasma membrane bounded cell projection
Child terms with annotated genes: ciliary pocket (3); motile cilium (505); BBSome (8); ciliary rootlet (17); ciliary transition zone (122); ciliary basal body (348); ciliary membrane (92); ciliary plasm (244); ciliary transition fiber (10); ciliary tip (53); ciliary inversin compartment (4); ciliary shaft (2); ciliary base (51); non-motile cilium (206); centriolar subdistal appendage (7)
